polymeric cytoskeletal fiber
Homo sapiens, Harmonizome dataset GO Cellular Component Annotations 2023

Link: http://amigo.geneontology.org/amigo/term/GO:0099513
Set type: cellular component
Association: gene-cellular component associations from curated gene annotations
Measurement: association by literature curation

Genes (266):
ACKR2 ACTA1 ACTC1 ACTG1 ACTL8 ACTN1 ACTN2 ACTN3 AIF1 AIF1L AKNA AMOT ANXA1 APC APC2 ARHGAP6 ARHGEF2 AVIL BAG2 BBLN BEX4 BFSP1 BFSP2 CAMSAP1 CASP1
CCDC66 CCT2 CCT3 CCT4 CCT5 CCT6A CCT7 CCT8 CDK2AP2 CDK5 CDK5RAP2 CDK5RAP3 CENPE CEP57 CIMAP1A CLASP2 CLIP1 COBL CORO1A CORO1B COTL1 CRHBP CTTN DCDC2 DCDC2B
DCDC2C DCTN1 DIAPH1 DIAPH2 DIAPH3 DISC1 DLG1 DMTN DNAJA3 DNM1 DNM1L DNM2 DNM3 DPP9 DPYSL2 DRC4 DSP DST DYNC1H1 DYNC1I2 DYNC2H1 EFHC2 EML1 EML4 EPPK1
EVPL EZR FGF13 FHDC1 FLACC1 FSD1 GAS2 GAS2L1 GAS2L2 GAS2L3 GAS7 GFAP GJB6 HCK HDAC6 HLA-DRB1 INA INF2 IQGAP1 KATNAL1 KATNAL2 KATNB1 KCNAB2 KIF11 KIF12
KIF13A KIF13B KIF14 KIF15 KIF16B KIF17 KIF19 KIF1A KIF1B KIF1C KIF20A KIF20B KIF21A KIF21B KIF22 KIF23 KIF24 KIF25 KIF27 KIF28P KIF2A KIF2B KIF2C KIF3A KIF3B
KIF3C KIF5A KIF5B KIF5C KIF6 KIF7 KIF9 KIFC1 KIFC2 KRT10 KRT14 KRT16 KRT18 KRT2 KRT20 KRT3 KRT4 KRT5 KRT6A KRT7 KRT75 KRT76 KRT8 LCP1 LMOD1
LMOD2 LRPPRC MACF1 MAP1A MAP1B MAP1S MAP2K2 MAP3K11 MAP4 MAP6 MAP6D1 MAPRE1 MAPT MARK2 MATCAP1 MEFV MICAL1 MICAL2 MID1 MID2 MISP MTA1 MX1 MX2 MYO1B
MYO5A MYO6 MYO9B NCKIPSD NDRG1 NEFL NEFM NES ODF1 OPA1 PAK1 PALLD PAWR PKP1 PKP2 PLEC PLS1 PLS3 PNN POF1B POLB PPL PRPH PSTPIP1 PSTPIP2
PYCARD RAC1 RAC2 RADIL RCSD1 RHOQ RTN2 SARM1 SEPTIN9 SHROOM4 SIRT2 SLC1A4 SPEF1 SPTBN4 SYBU SYNJ1 SYNM TBCC TBCD TBCE TCP1 TCP11L1 TEK TLK2 TMOD1
TOGARAM1 TPM1 TPM2 TPM3 TPM4 TPPP TPPP2 TPPP3 TRIM54 TRIM55 TRIM63 TSC1 TTLL1 TUBA1A TUBA1B TUBA1C TUBA3C TUBA3D TUBA3E TUBA4A TUBA4B TUBA8 TUBAL3 TUBB1 TUBB2A
TUBB2B TUBB3 TUBB4A TUBB4B TUBB6 TUBB8 TUBB8B TUBD1 TUBE1 TUBG1 TUBG2 TWF1 TWF2 VIM WAS WIPF1
